Kinome_547
Homo sapiens, DSigDB

Evidence: kinase inhibitor profiling, Roche panel

Targets (2):
- FLT1 (fms related receptor tyrosine kinase 1): Ki 12.5893 nM
- AURKB (aurora kinase B): Ki 3.98107 nM
